Organism: Danio rerio
Source: Gene Ontology annotations
Aspect: cellular component
Evidence codes: IBA biological aspect of ancestor; IEA electronic annotation

Genes annotated directly (3):
- plxnb1b (plexin b1b): part of, IEA
- plxnb3 (plexin B3): part of, IBA; IEA
- plxnb1a (plexin b1a): part of, IBA; IEA

Genes annotated directly: part of, IBA (5):
- plxna3 (plexin A3)
- plxnc1 (plexin C1)
- plxna4 (plexin A4)
- plxna2 (plexin A2)
- plxna1a (plexin A1a)

GO term: semaphorin receptor complex
A stable binary complex of a semaphorin and a plexin, together forming a functional semaphorin receptor.
Identifier: GO:0002116
Synonyms: plexin-neurophilin complex
Parent terms: is a signaling receptor complex
